sphingolipid delta-4 desaturase activity
Candida albicans SC5314, Gene Ontology annotations

Catalysis of the reaction: an N-acylsphinganine + 2 Fe(II)-[cytochrome b5] + O2 + 2 H+ = an N-acylsphing-4-enine + 2 Fe(III)-[cytochrome b5] + 2 H2O.

Identifier: GO:0042284
Synonyms: delta-4 sphingolipid desaturase activity
Parent terms: is a oxidoreductase activity, acting on paired donors, with oxidation of a pair of donors resulting in the reduction of molecular oxygen to two molecules of water
Aspect: molecular function
Evidence codes: IBA biological aspect of ancestor; IEA electronic annotation; ISA sequence alignment

Genes annotated directly (2):
- SUR2 (sphingosine hydroxylase): enables, IEA; IBA
- DES1 (Des1p): enables, IEA; ISA PMID:11937514; IBA
